FXYD2 (Homo sapiens): relations recorded in MSigDB transcription factor motif sets

FXYD2 has its expression controlled by HMGA1; HNF1A; HSF1; MAZ; MYC; OR5I1; STAT6; ZEB1.